# clathrin-dependent synaptic vesicle endocytosis

Organism: Macaca mulatta
Source: Gene Ontology annotations
Aspect: biological process
Evidence codes: IBA biological aspect of ancestor

Clathrin-dependent endocytosis of presynaptic membrane regions comprising synaptic vesicles' membrane constituents. This is a relatively slow process occurring in the range of tens of seconds.

Genes annotated directly (2):
- ITSN1 (intersectin 1): involved in, IBA
- ITSN2 (intersectin 2): involved in, IBA

Identifier: GO:0150007
Parent terms: is a intracellular transport; is a synaptic vesicle endocytosis; is a clathrin-dependent endocytosis; is a vesicle-mediated transport in synapse; part of synaptic vesicle recycling via endosome
